Post-Traumatic Osteoporosis
Homo sapiens, DisGeNET, curated associations

UMLS: C0751406
Class: Disease or Syndrome

Associated genes (61):
- ACTG1 (actin gamma 1): score 0.30; CTD; 1 papers
- ADCY5 (adenylate cyclase 5): score 0.30; CTD; 1 papers
- ANXA2 (annexin A2): score 0.30; CTD; 1 papers
- ATIC (5-aminoimidazole-4-carboxamide ribonucleotide formyltransferase/IMP cyclohydrolase): score 0.30; CTD; 1 papers
- CA2 (carbonic anhydrase 2): score 0.30; CTD; 1 papers
- CALCR (calcitonin receptor): score 0.30; CTD; 0 papers
- COL1A1 (collagen type I alpha 1 chain): score 0.30; CTD; 0 papers
- COL1A2 (collagen type I alpha 2 chain): score 0.30; CTD; 0 papers
- CYP19A1 (cytochrome P450 family 19 subfamily A member 1): score 0.30; CTD; 1 papers
- CYP24A1 (cytochrome P450 family 24 subfamily A member 1): score 0.30; CTD; 1 papers
- ENO1 (enolase 1): score 0.30; CTD; 1 papers
- FGA (fibrinogen alpha chain): score 0.30; CTD; 1 papers
- FGB (fibrinogen beta chain): score 0.30; CTD; 1 papers
- GAPDH (glyceraldehyde-3-phosphate dehydrogenase): score 0.30; CTD; 1 papers
- GPD2 (glycerol-3-phosphate dehydrogenase 2): score 0.30; CTD; 1 papers
- GPX1 (glutathione peroxidase 1): score 0.30; CTD; 1 papers
- GSN (gelsolin): score 0.30; CTD; 1 papers
- IDH2 (isocitrate dehydrogenase (NADP(+)) 2): score 0.30; CTD; 1 papers
- IL6 (interleukin 6): score 0.30; CTD; 1 papers
- IL6R (interleukin 6 receptor): score 0.30; CTD; 1 papers
- LRP5 (LDL receptor related protein 5): score 0.30; CTD; 0 papers
- LTF (lactotransferrin): score 0.30; CTD; 2 papers
- PNP (purine nucleoside phosphorylase): score 0.30; CTD; 1 papers
- TNFRSF11B (TNF receptor superfamily member 11b): score 0.30; CTD; 1 papers
- OXCT1 (3-oxoacid CoA-transferase 1): score 0.30; CTD; 1 papers
- P4HB (prolyl 4-hydroxylase subunit beta): score 0.30; CTD; 1 papers
- PKM (pyruvate kinase M1/2): score 0.30; CTD; 1 papers
- PLEK (pleckstrin): score 0.30; CTD; 1 papers
- POMC (proopiomelanocortin): score 0.30; CTD; 5 papers
- PSMA2 (proteasome 20S subunit alpha 2): score 0.30; CTD; 1 papers
- PSMA5 (proteasome 20S subunit alpha 5): score 0.30; CTD; 1 papers
- PTH (parathyroid hormone): score 0.30; CTD; 6 papers
- REN (renin): score 0.30; CTD; 1 papers
- RSU1 (Ras suppressor protein 1): score 0.30; CTD; 1 papers
- CLEC11A (C-type lectin domain containing 11A): score 0.30; CTD; 1 papers
- SOD2 (superoxide dismutase 2): score 0.30; CTD; 1 papers
- TGFB1 (transforming growth factor beta 1): score 0.30; CTD; 1 papers
- TLN1 (talin 1): score 0.30; CTD; 1 papers
- TPI1 (triosephosphate isomerase 1): score 0.30; CTD; 1 papers
- TPM4 (tropomyosin 4): score 0.30; CTD; 1 papers
- U2AF1 (U2 small nuclear RNA auxiliary factor 1): score 0.30; CTD; 1 papers
- VCL (vinculin): score 0.30; CTD; 1 papers
- VDR (vitamin D receptor): score 0.30; CTD; 0 papers
- WNT1 (Wnt family member 1): score 0.30; CTD; 0 papers
- PDLIM4 (PDZ and LIM domain 4): score 0.30; CTD; 0 papers
- TNFSF11 (TNF superfamily member 11): score 0.30; CTD; 1 papers
- KL (klotho): score 0.30; CTD; 1 papers
- WDR1 (WD repeat domain 1): score 0.30; CTD; 1 papers
- GPC6 (glypican 6): score 0.30; CTD; 1 papers
- TUBA1B (tubulin alpha 1b): score 0.30; CTD; 1 papers
- CAP1 (cyclase associated actin cytoskeleton regulatory protein 1): score 0.30; CTD; 1 papers
- CCT2 (chaperonin containing TCP1 subunit 2): score 0.30; CTD; 1 papers
- PRDX3 (peroxiredoxin 3): score 0.30; CTD; 1 papers
- PARK7 (Parkinsonism associated deglycase): score 0.30; CTD; 1 papers
- MGLL (monoglyceride lipase): score 0.30; CTD; 1 papers
- DAAM2 (dishevelled associated activator of morphogenesis 2): score 0.30; CTD; 1 papers
- PGLS (6-phosphogluconolactonase): score 0.30; CTD; 1 papers
- ZDHHC13 (zDHHC palmitoyltransferase 13): score 0.30; CTD; 1 papers
- GORAB (golgin, RAB6 interacting): score 0.30; CTD; 1 papers
- ANTXR2 (ANTXR cell adhesion molecule 2): score 0.30; CTD; 1 papers
- RAB7B (RAB7B, member RAS oncogene family): score 0.30; CTD; 1 papers
